Feline calicivirus strain Japanese F4: curated Gene Ontology annotations
Source: UniProt-GOA
Evidence codes: ISS sequence or structural similarity

ribonucleoside triphosphate phosphatase activity (molecular function, GO:0017111)
- ORF1 (Genome polyprotein): enables, ISS

host cell endoplasmic reticulum membrane (cellular component, GO:0044167)
- ORF1: located in, ISS
